AARS2 (Homo sapiens): relations recorded in curated interaction databases

AARS2 interacts with AASS (BioGRID) [PMID 34079125]; ABCB10 (BioGRID) [PMID 34079125]; ABCB7 (BioGRID) [PMID 34079125]; ABHD10 (BioGRID) [PMID 34079125]; ACAA2 (BioGRID) [PMID 33961781]; ACAD9 (BioGRID) [PMID 32877691, 34079125]; ACADSB (BioGRID) [PMID 34079125]; ACADVL (BioGRID) [PMID 34079125]; ACAT1 (BioGRID) [PMID 34079125]; ACOT1 (BioGRID) [PMID 34079125]; ACOT2 (BioGRID) [PMID 34079125]; ACOT9 (BioGRID) [PMID 34079125]; ACSM5 (BioGRID) [PMID 33961781]; AFG3L2 (BioGRID) [PMID 34079125]; AK3 (BioGRID) [PMID 34079125]; AK4 (BioGRID) [PMID 34079125]; ALAS1 (BioGRID) [PMID 34079125]; ALDH1B1 (BioGRID) [PMID 31536960, 34079125]; ALDH2 (BioGRID) [PMID 31536960]; AMACR (BioGRID) [PMID 33961781]; ANGEL2 (BioGRID) [PMID 34079125]; APP (IntAct/BioGRID) [PMID 28514442, 30664241, 33961781]; ARHGEF26 (BioGRID) [PMID 26186194]; ATAD3A (BioGRID) [PMID 34079125]; ATP5F1A (BioGRID) [PMID 34079125].
AARS2 interacts with ATP5F1B (BioGRID) [PMID 34079125]; ATP5F1C (BioGRID) [PMID 34079125]; ATP5IF1 (BioGRID) [PMID 34079125]; ATP5MF-PTCD1 (BioGRID) [PMID 34079125]; ATP5PF (BioGRID) [PMID 34079125]; ATPAF1 (BioGRID) [PMID 34079125]; AUH (BioGRID) [PMID 32877691]; BCKDHA (BioGRID) [PMID 34079125]; BCL2L12 (BioGRID) [PMID 33961781]; BCL2L14 (IntAct/BioGRID) [PMID 30833792]; BMI1 (BioGRID) [PMID 24457600]; BRD4 (BioGRID) [PMID 31239290]; C1QBP (BioGRID) [PMID 34079125]; C8orf82 (BioGRID) [PMID 34079125]; C9orf78 (BioGRID) [PMID 35241646]; CARS2 (BioGRID) [PMID 34079125]; CCDC8 (BioGRID) [PMID 24711643]; CD70 (IntAct/BioGRID) [PMID 28514442, 33961781]; CDC34 (BioGRID) [PMID 29564676]; CDK5RAP1 (BioGRID) [PMID 34079125]; CFTR (IntAct/BioGRID) [PMID 26618866, 36012204]; CLEC16A (BioGRID) [PMID 36538041]; CLPP (BioGRID) [PMID 31056398, 32628020, 34079125]; CLPX (BioGRID) [PMID 34079125]; CNP (BioGRID) [PMID 34079125].
AARS2 interacts with COQ3 (BioGRID) [PMID 33961781]; COQ5 (BioGRID) [PMID 34079125]; COQ7 (BioGRID) [PMID 33961781]; COQ8A (BioGRID) [PMID 34079125]; CORO7 (BioGRID) [PMID 34079125]; COX4I1 (BioGRID) [PMID 34079125]; COX8A (BioGRID) [PMID 34079125]; CS (BioGRID) [PMID 34079125]; CUL3 (BioGRID) [PMID 35563538]; DARS2 (BioGRID) [PMID 34079125]; DBT (BioGRID) [PMID 34079125]; DDX28 (BioGRID) [PMID 34079125]; DHRS4L2 (BioGRID) [PMID 26186194]; DHTKD1 (BioGRID) [PMID 34079125]; DHX30 (BioGRID) [PMID 34079125]; DIABLO (BioGRID) [PMID 31536960]; DISC1 (IntAct/BioGRID) [PMID 29961565]; DLAT (BioGRID) [PMID 34079125]; DLD (BioGRID) [PMID 34079125]; DLST (IntAct/BioGRID) [PMID 29128334, 34079125]; DNAJA3 (BioGRID) [PMID 34079125]; EARS2 (BioGRID) [PMID 34079125]; ECH1 (BioGRID) [PMID 34079125]; ECHS1 (BioGRID) [PMID 34079125]; ECSIT (BioGRID) [PMID 34079125].
AARS2 interacts with EFNB1 (BioGRID) [PMID 33961781]; EHHADH (IntAct/BioGRID) [PMID 32296183]; ELAC2 (BioGRID) [PMID 34079125]; EPHA1 (IntAct/BioGRID) [PMID 28514442, 33961781]; ERAL1 (BioGRID) [PMID 34079125]; ESR2 (BioGRID) [PMID 29509190]; ETFA (BioGRID) [PMID 34079125]; ETFB (BioGRID) [PMID 34079125]; EXD2 (BioGRID) [PMID 32877691]; FAHD1 (BioGRID) [PMID 33961781]; FAM90A1 (IntAct) [PMID 35016035]; FASTKD1 (BioGRID) [PMID 34079125]; FASTKD2 (BioGRID) [PMID 34079125]; FASTKD5 (BioGRID) [PMID 34079125]; FBXW11 (BioGRID) [PMID 25515538]; FBXW7 (BioGRID) [PMID 33658012]; FDX1 (BioGRID) [PMID 34079125]; FGL1 (IntAct/BioGRID) [PMID 26186194, 28514442, 33961781]; FHIP2B (IntAct) [PMID 34882091]; FLAD1 (BioGRID) [PMID 34079125]; FOXB1 (IntAct/BioGRID) [PMID 25609649]; FOXL1 (IntAct/BioGRID) [PMID 25609649]; FPR1 (BioGRID) [PMID 33961781]; GARS1 (BioGRID) [PMID 34079125]; GATB (BioGRID) [PMID 34079125].
AARS2 interacts with GATD3 (BioGRID) [PMID 32877691, 34079125]; GCDH (BioGRID) [PMID 34079125]; GFM1 (BioGRID) [PMID 32877691, 34079125]; GLS (BioGRID) [PMID 34079125]; GLUD1 (BioGRID) [PMID 34079125]; GPR17 (BioGRID) [PMID 33961781]; GRPEL1 (BioGRID) [PMID 31536960, 34079125]; GRSF1 (BioGRID) [PMID 29395067, 34079125]; GTPBP10 (BioGRID) [PMID 34079125]; GUF1 (BioGRID) [PMID 34079125]; HADHA (BioGRID) [PMID 34079125]; HARS2 (BioGRID) [PMID 34079125]; HINT2 (BioGRID) [PMID 32877691, 34079125]; HLA-A (IntAct) [PMID 34591642]; HSCB (IntAct/BioGRID) [PMID 28380382]; HSD17B10 (BioGRID) [PMID 34079125]; HSDL2 (BioGRID) [PMID 34079125]; HSPA8 (BioGRID) [PMID 32687490]; HSPA9 (BioGRID) [PMID 34079125]; HSPD1 (IntAct/BioGRID) [PMID 29568061, 34079125]; HSPE1 (BioGRID) [PMID 34079125]; IARS2 (BioGRID) [PMID 31536960, 34079125]; IBA57 (BioGRID) [PMID 34079125]; IDH2 (BioGRID) [PMID 34079125]; IDH3B (BioGRID) [PMID 34079125].
AARS2 interacts with IL1R2 (IntAct/BioGRID) [PMID 28514442]; IMMP2L (IntAct/BioGRID) [PMID 31617661]; IRF2 (IntAct/BioGRID) [PMID 30833792]; KARS1 (BioGRID) [PMID 34079125]; KGD4 (BioGRID) [PMID 34079125]; LARS2 (BioGRID) [PMID 34079125]; LETM1 (BioGRID) [PMID 34079125]; LMBR1L (BioGRID) [PMID 31073040]; LONP1 (BioGRID) [PMID 34079125]; LRPPRC (BioGRID) [PMID 34079125]; LRRK2 (IntAct) [PMID 31046837]; LYPLAL1 (BioGRID) [PMID 34079125]; MCUR1 (BioGRID) [PMID 32877691]; MDH2 (BioGRID) [PMID 32877691, 34079125]; ME2 (BioGRID) [PMID 34079125]; MEGF10 (IntAct/HPRD) [PMID 12421765, 14681467]; METTL15 (BioGRID) [PMID 34079125]; METTL17 (BioGRID) [PMID 32877691]; MGME1 (BioGRID) [PMID 34079125]; MGST3 (IntAct) [PMID 29568061]; MKI67 (IntAct/BioGRID) [PMID 26949251]; MMAB (BioGRID) [PMID 34079125]; MRM1 (BioGRID) [PMID 29568061]; MRM2 (BioGRID) [PMID 33961781]; MRM3 (BioGRID) [PMID 34079125].
AARS2 interacts with MRPL10 (BioGRID) [PMID 34079125]; MRPL12 (BioGRID) [PMID 34079125]; MRPL19 (BioGRID) [PMID 34079125]; MRPL20 (BioGRID) [PMID 34079125]; MRPL24 (BioGRID) [PMID 34079125]; MRPL37 (BioGRID) [PMID 34079125]; MRPL4 (BioGRID) [PMID 26186194]; MRPL40 (BioGRID) [PMID 34079125]; MRPL41 (BioGRID) [PMID 34079125]; MRPL42 (BioGRID) [PMID 34079125]; MRPL44 (BioGRID) [PMID 34079125]; MRPL45 (BioGRID) [PMID 34079125]; MRPL46 (BioGRID) [PMID 34079125]; MRPL48 (BioGRID) [PMID 34079125]; MRPL50 (BioGRID) [PMID 34079125]; MRPL55 (BioGRID) [PMID 34079125]; MRPL58 (IntAct/BioGRID) [PMID 20186120, 34079125]; MRPS11 (BioGRID) [PMID 34079125]; MRPS14 (BioGRID) [PMID 34079125]; MRPS17 (BioGRID) [PMID 34079125]; MRPS22 (BioGRID) [PMID 34079125]; MRPS24 (BioGRID) [PMID 33961781, 34079125]; MRPS26 (BioGRID) [PMID 34079125]; MRPS27 (BioGRID) [PMID 34079125]; MRPS28 (BioGRID) [PMID 34079125].
AARS2 interacts with MRPS31 (BioGRID) [PMID 34079125]; MRPS34 (BioGRID) [PMID 34079125]; MRPS35 (BioGRID) [PMID 34079125]; MRPS5 (BioGRID) [PMID 34079125]; MRPS6 (BioGRID) [PMID 34079125]; MRPS7 (BioGRID) [PMID 34079125]; MRPS9 (BioGRID) [PMID 34079125]; MRRF (BioGRID) [PMID 32877691]; MTERF3 (BioGRID) [PMID 34079125]; MTG1 (BioGRID) [PMID 32877691]; MTG2 (BioGRID) [PMID 32877691]; MTHFD1L (BioGRID) [PMID 34079125]; MTHFD2 (BioGRID) [PMID 34079125]; MTIF2 (BioGRID) [PMID 32877691, 34079125]; MTNAP1 (BioGRID) [PMID 32877691, 34079125]; MTO1 (BioGRID) [PMID 34079125]; MTPAP (BioGRID) [PMID 34079125]; MTRES1 (BioGRID) [PMID 32877691]; MTRF1 (BioGRID) [PMID 32877691]; MTRF1L (BioGRID) [PMID 32877691, 34079125]; MTRFR (BioGRID) [PMID 32877691]; NDUFA10 (BioGRID) [PMID 34079125]; NDUFA12 (BioGRID) [PMID 34079125]; NDUFA6 (BioGRID) [PMID 34079125]; NDUFAF1 (BioGRID) [PMID 34079125].
AARS2 interacts with NDUFAF2 (BioGRID) [PMID 34079125]; NDUFAF4 (BioGRID) [PMID 34079125]; NDUFAF5 (BioGRID) [PMID 34079125]; NDUFAF7 (BioGRID) [PMID 34079125]; NDUFS1 (BioGRID) [PMID 34079125]; NDUFS2 (BioGRID) [PMID 34079125]; NDUFS3 (BioGRID) [PMID 34079125]; NDUFS6 (BioGRID) [PMID 34079125]; NDUFS7 (IntAct/BioGRID) [PMID 28514442, 33961781]; NDUFV2 (BioGRID) [PMID 34079125]; NDUFV3 (BioGRID) [PMID 34079125]; NFS1 (BioGRID) [PMID 34079125]; NGRN (BioGRID) [PMID 34079125]; NIPSNAP1 (BioGRID) [PMID 34079125]; NME4 (BioGRID) [PMID 34079125]; NNT (BioGRID) [PMID 34079125]; NOA1 (BioGRID) [PMID 34079125]; NT5C3A (IntAct/BioGRID) [PMID 30833792]; NT5DC2 (BioGRID) [PMID 34079125]; NTRK1 (BioGRID) [PMID 25921289]; NUBPL (BioGRID) [PMID 34079125]; NUDCD1 (IntAct) [PMID 29021621]; NUDT19 (BioGRID) [PMID 34079125]; OAT (BioGRID) [PMID 34079125]; OXA1L (BioGRID) [PMID 34079125].
AARS2 interacts with OXLD1 (IntAct/BioGRID) [PMID 26186194, 28514442, 33961781]; OXSM (BioGRID) [PMID 34079125]; PDE12 (BioGRID) [PMID 34079125]; PDHA1 (BioGRID) [PMID 34079125]; PDK1 (IntAct/BioGRID) [PMID 29568061, 34079125]; PDK2 (BioGRID) [PMID 34079125]; PDK3 (BioGRID) [PMID 34079125]; PDP1 (BioGRID) [PMID 34079125]; PDPR (BioGRID) [PMID 34079125]; PFDN5 (BioGRID) [PMID 33961781]; PHB1 (BioGRID) [PMID 34079125]; PHB2 (BioGRID) [PMID 34079125]; PLEKHA4 (BioGRID) [PMID 31091453]; PMPCA (BioGRID) [PMID 32877691]; PMPCB (BioGRID) [PMID 32877691]; PNPLA8 (BioGRID) [PMID 34079125]; PNPT1 (BioGRID) [PMID 34079125]; POLDIP2 (BioGRID) [PMID 34079125]; POLG (BioGRID) [PMID 34079125]; POLRMT (BioGRID) [PMID 34079125]; PPA2 (BioGRID) [PMID 34079125]; PPIF (BioGRID) [PMID 34079125]; PREPL (BioGRID) [PMID 34079125]; PRKN (BioGRID) [PMID 35509820]; PRNP (BioGRID) [PMID 36543142].
AARS2 interacts with PRORP (BioGRID) [PMID 34079125]; PTCD1 (BioGRID) [PMID 33961781]; PTCD3 (BioGRID) [PMID 34079125]; PTPA (IntAct) [PMID 32296183]; PTPMT1 (BioGRID) [PMID 34079125]; PTRH1 (BioGRID) [PMID 33961781]; PUS1 (BioGRID) [PMID 34079125]; PYCR1 (BioGRID) [PMID 34079125]; PYCR2 (BioGRID) [PMID 34079125]; QRSL1 (BioGRID) [PMID 33961781, 34079125]; RAP1B (IntAct/BioGRID) [PMID 26496610]; RARS2 (BioGRID) [PMID 26186194, 34079125]; RBFA (BioGRID) [PMID 34079125]; RBM3 (IntAct/BioGRID) [PMID 28514442, 33961781]; RHOG (BioGRID) [PMID 31871319]; RNF2 (BioGRID) [PMID 24457600]; RPUSD4 (BioGRID) [PMID 32877691, 34079125]; RTN4IP1 (BioGRID) [PMID 34079125]; SCGB1D1 (IntAct/BioGRID) [PMID 28514442, 33961781]; SDHA (IntAct/BioGRID) [PMID 29128334, 34079125]; SDHAF3 (BioGRID) [PMID 34079125]; SDHB (BioGRID) [PMID 34079125]; SEC61B (BioGRID) [PMID 34079125]; SHC2 (BioGRID) [PMID 33961781]; SHMT2 (BioGRID) [PMID 34079125].
AARS2 interacts with SIRT4 (IntAct) [PMID 25525879]; SLC30A9 (BioGRID) [PMID 34079125]; SSBP1 (BioGRID) [PMID 32877691, 34079125]; STIP1 (BioGRID) [PMID 33239621]; STK39 (BioGRID) [PMID 35831314]; STOML2 (BioGRID) [PMID 34079125]; SUCLA2 (BioGRID) [PMID 34079125]; SUCLG1 (IntAct/BioGRID) [PMID 28514442, 33961781]; SUCLG2 (BioGRID) [PMID 34079125]; SUPV3L1 (BioGRID) [PMID 34079125]; TACO1 (BioGRID) [PMID 34079125]; TARS2 (BioGRID) [PMID 34079125]; TBRG4 (BioGRID) [PMID 32877691, 34079125]; TCAIM (BioGRID) [PMID 34079125]; TEFM (BioGRID) [PMID 34079125]; TFAM (BioGRID) [PMID 34079125]; TFB2M (BioGRID) [PMID 34079125]; THEM4 (BioGRID) [PMID 34079125]; THNSL1 (BioGRID) [PMID 34079125]; TIMM29 (BioGRID) [PMID 32877691]; TIMM44 (BioGRID) [PMID 34079125]; TNFRSF10A (IntAct/BioGRID) [PMID 30833792]; TOP3A (BioGRID) [PMID 34079125]; TRAP1 (BioGRID) [PMID 34079125]; TRIM28 (BioGRID) [PMID 29955894].
AARS2 interacts with TRIM67 (BioGRID) [PMID 36215168]; TRMT1 (IntAct/BioGRID) [PMID 28514442, 34079125]; TRMT10C (BioGRID) [PMID 34079125]; TRMT11 (BioGRID) [PMID 34079125]; TRMT2B (BioGRID) [PMID 34079125]; TRMT5 (BioGRID) [PMID 34079125]; TRMT61B (BioGRID) [PMID 34079125]; TSFM (BioGRID) [PMID 32877691]; TUBA8 (BioGRID) [PMID 32296183]; TUFM (BioGRID) [PMID 32877691]; TWNK (BioGRID) [PMID 34079125]; UBA1 (BioGRID) [PMID 31536960]; UQCC1 (BioGRID) [PMID 34079125]; UQCRB (BioGRID) [PMID 34079125]; UQCRFS1 (BioGRID) [PMID 33961781, 34079125]; USP30 (BioGRID) [PMID 34079125]; VARS2 (BioGRID) [PMID 34079125]; VBP1 (BioGRID) [PMID 31536960]; VIRMA (BioGRID) [PMID 29507755]; VWA8 (BioGRID) [PMID 34079125]; YARS2 (BioGRID) [PMID 33961781, 34079125]; YWHAE (BioGRID) [PMID 31536960]; YWHAH (BioGRID) [PMID 31536960]; YWHAQ (BioGRID) [PMID 15161933]; ZNRF1 (BioGRID) [PMID 26186194].